Gene set: MP:0005342 abnormal intestinal lipid absorption
Species: Mus musculus
Database: Enrichr library MGI Mammalian Phenotype 2017
Set type: genes associated with a phenotype

Genes (10):
Mogat2, Muc1, Plagl2, Cel, Clock, Pnlip, Pnliprp2, Cd36, Pla2g1b, C3
